Gene list: abdominal aortic aneurysm
Species: Homo sapiens
Database: Harmonizome dataset GAD Gene-Disease Associations
Description: An aortic aneurysm that is located_in the abdominal aorta. (Human Disease Ontology, DOID_7693)
Set type: disease
Association: gene-disease associations curated from genetic association studies
Measurement: genetic association by data aggregation from genome-wide association and other genetic association studies

Genes (27):
SERPINE1, LTBP4, TIMP1, TGFBR1, MTHFR, TIMP2, TGFB3, VCAN, HSPG2, ESR2, MMP12, NOS3, LTBP1, ESR1, MMP9, LTBP3, MMP13, MMP1, TGFB1, MMP3, TIMP3, COL3A1, TGFBR2, HMOX1, MMP2,
MMP10, ELN
